Organism: Macaca mulatta
Source: Gene Ontology annotations
Aspect: biological process
Evidence codes: IEA electronic annotation

Genes annotated directly (1):
- RBM24 (RNA binding motif protein 24): involved in, IEA

Further genes annotated to more specific terms (1):
CYP26B1

GO term: positive regulation of skeletal muscle fiber differentiation
Any process that activates or increases the frequency, rate or extent of skeletal muscle fiber differentiation.
Identifier: GO:1902811
Synonyms: up regulation of skeletal muscle fiber differentiation; up-regulation of skeletal muscle fiber differentiation; upregulation of skeletal muscle fiber differentiation
Parent terms: is a positive regulation of myotube differentiation; is a regulation of skeletal muscle fiber differentiation; is a positive regulation of skeletal muscle cell differentiation
Regulates: positively regulates skeletal muscle fiber differentiation
Child terms with annotated genes: positive regulation of tongue muscle cell differentiation (1)
